PMC10354099-41392 2023 1487 MOESM6 ESM.xlsx-Table S5 DEG List-shCREB1 DN 1
Homo sapiens, Enrichr library Rummagene signatures

Study: PMC10354099
Set type: gene sets mined from supplementary tables of open-access papers
Resource: https://rummagene.com/

Labelled down (186):
ABCA1 ABCD1 ABCG1 ABHD17C ACAD10 ACOX2 ACSL3 ACSS1 ADAM8 ADAMTS9 ADGRF5 AGR2 AKNA ALDH3A1 ANK1 APLF APOL6 ARSG ATP8A1 ATP8B3 BDKRB2 BMPR1B BOC BTBD8 CALHM2
CALHM3 CASD1 CCNG2 CCNJL CD302 CDKN1C CEMIP CGNL1 CNTNAP3 CNTNAP3B CNTNAP3C COL6A1 COL6A3 DEPTOR DNAH2 DPYSL2 DRC8 DSC2 ENPP2 EPAS1 EYA4 FADS2 FAM149A FHDC1 FIG4
FOXQ1 FSIP2 GFPT2 GGT5 GLB1L2 GOLGA7B GPR153 GPR37 GPRC5C HCAR1 HCN2 HLTF HR HTR1D IGFBPL1 IL13RA2 INAVA INHBB INSIG1 IQSEC2 ITGB4 JAG1 JAG2 JUP KALRN
KCTD6 KIAA1217 KLHL4 KYNU LDLR LFNG LGALS8 LIPG LPCAT3 LRRC37A LRRC37A2 LRRC37A3 LRRC37B LRRIQ3 MAGEE1 MAMDC4 MAP2K6 MARCKSL1 MEIS1 MSMO1 MUC5AC MUC5B NET1 NFKBIZ NPEPL1
NPHP3 NR2F1 NRROS OLFML2A OSR1 PAQR8 PBX1 PCCA PCDH9 PCDHGB7 PDE7B PDGFD PDK3 PIK3C2B PIR PLIN4 PLXNA1 PLXND1 POLI POLR2J POLR2J2 POLR2J3 POU3F2 PPM1L PSCA
PSTK PTGES PTPRU RAB27B RBPMS2 REEP6 RGS17 RHOB RNF32 RP1L1 RPL36A RUFY3 SACK1A SANBR SCD SDC3 SDR16C5 SEC31B SHC3 SHH SHISA2 SHISA3 SHPK SHROOM2 SLC12A7
SLC27A3 SLC35D4 SLC6A19 SLCO4A1 SMIM14 SORBS2 SPATA7 SPRY1 SPTBN5 SREBF1 SSBP2 ST3GAL4 ST6GAL1 SUSD2 TBC1D8B TCP11L2 TENM3 TGFBR3 TIMP3 TIMP4 TMEM135 TMEM53 TMEM63A TNFRSF14 TNFRSF19
TNRC6B TRIB2 UPK3B USP43 VPS9D1 WDR83 WWTR1 ZBTB3 ZFYVE28 ZNF341 ZNF354B
